desmosome maintenance
Gallus gallus, Gene Ontology annotations

The maintenance of a desmosome. A desmosome is a patch-like intercellular junctions found in vertebrate tissues, consisting of parallel zones of two cell membranes, separated by an interspace of 25-35 nm, and having dense fibrillar plaques in the subjacent cytoplasm.

Identifier: GO:0002160
Parent terms: is a desmosome organization; is a cell-cell junction maintenance
Aspect: biological process
Evidence codes: IEA electronic annotation

Genes annotated directly (2):
- DSP (desmoplakin): involved in, IEA
- PKP1 (plakophilin 1): involved in, IEA
